Relations of Homo sapiens GLRA4 in curated interaction databases, through Pathway Commons

GLRA4 interacts with H2BC9 (BioGRID) [PMID 30021884]; SRPK2 (BioGRID) [PMID 26167880].